# podocyte foot

Organism: Mus musculus
Source: Gene Ontology annotations
Aspect: cellular component
Evidence codes: IDA direct assay; IEA electronic annotation; ISO sequence orthology

A cell projection of a podocyte (glomerular visceral epithelial cell) forming a foot-like structure projecting from a podocyte primary projection, that wraps around capillaries of a renal glomerulus. Adjacent feet (pedicels) interdigitate, leaving thin filtration slits between them, which are covered by slit diaphragms.

Genes annotated directly (4):
- Thsd7a (thrombospondin, type I, domain containing 7A): located in, IDA PMID:27214550
- Slc43a1 (solute carrier family 43, member 1): located in, IEA; ISO
- Glcci1 (glucocorticoid induced transcript 1): located in, ISO
- Cask (calcium/calmodulin dependent serine protein kinase): located in, ISO

Identifier: GO:0098846
Synonyms: pedicel; podocyte foot process; secondary podocyte projection
Parent terms: is a plasma membrane bounded cell projection
